TMPRSS6
Homo sapiens, miEAA, miRTarBase mature

microRNAs (13):
- hsa-miR-1266-5p
- hsa-miR-26b-5p
- hsa-miR-2861
- hsa-miR-4265
- hsa-miR-4296
- hsa-miR-4322
- hsa-miR-4455
- hsa-miR-4518
- hsa-miR-609
- hsa-miR-661
- hsa-miR-6742-3p
- hsa-miR-6772-5p
- hsa-miR-6798-5p
